# regulation of MAP kinase activity (GO:0043405)

Organism: Caenorhabditis elegans
Source: WormEnrichr library GO Biological Process 2018
Set type: genes annotated to a Gene Ontology biological process

Genes (10):
oma-1, nsy-4, egrh-1, oma-2, fem-3, inx-19, lip-1, nipi-3, kin-18, gck-1
